Organism: Candida dubliniensis CD36
Source: Gene Ontology annotations
Aspect: cellular component
Evidence codes: IEA electronic annotation

Genes annotated directly (3):
- CDC42 (Rho family GTPase): located in, IEA
- HOF1 (formin-binding protein): located in, IEA
- RGD1 (Rgd1p): located in, IEA

Further genes annotated to more specific terms (1):
GPA2

GO term: cytoplasmic side of plasma membrane
The leaflet of the plasma membrane that faces the cytoplasm, including any protein embedded in, attached to, or peripherally associated with it.
Identifier: GO:0009898
Synonyms: internal leaflet of plasma membrane; internal side of plasma membrane
Parent terms: is a cytoplasmic side of membrane; part of plasma membrane
Child terms with annotated genes: extrinsic component of cytoplasmic side of plasma membrane (1)
